Organism: Homo sapiens
Source: Harmonizome
Phenotype-causing gene mutations of human phenotypes from disease knowledgebases

KCNJ10 (salt craving; An excessive desire to eat salt (sodium chloride) or salty foods. (Human Phenotype Ontology, HP_0030083))
COL2A1 (severe limb shortening)
LIFR, TRPV4 (abnormal metaphyseal trabeculation; An abnormality of the pattern of trabecula (small interconnecting rods of bone) in a metaphyseal region of bone. (Human Phenotype Ontology, HP_0005089))
ALPL, SLC39A4 (low alkaline phosphatase; Abnormally reduced serum levels of alkaline phosphatase activity. (Human Phenotype Ontology, HP_0003282))
ALS2, DCAF8, HSPB8, PLA2G6, SLC12A6 (emg: chronic denervation signs; Evidence of chronic denervation on electromyography. (Human Phenotype Ontology, HP_0003444))
OCA2, PDE4D, POMC, PRKAR1A, TYRP1, ZNF469 (red hair)
CACNA1A (vertical nystagmus; Vertical nystagmus may present with either up-beating or down-beating eye movements or both. When present in the straight-ahead position of gaze it is referred to as upbeat nystagmus or downbeat nystagmus. (Human Phenotype Ontology, HP_0010544))
B3GAT3, RNU4ATAC (enlarged metaphyses; Abnormal increase in size of one or more metaphyses. (Human Phenotype Ontology, HP_0003051))
NOTCH3 (subcortical dementia; A particular type of dementia characterized by a pattern of mental defects consisting prominently of forgetfulness, slowness of thought processes, and personality or mood change. (Human Phenotype Ontology, HP_0007123))
COL9A1, MATN3 (arthralgia of the hip; Joint pain affecting the hip. (Human Phenotype Ontology, HP_0003365))
F12 (episodic upper airway obstruction; Intermittent episodes of increased resistance to the passage of air in the upper airway. (Human Phenotype Ontology, HP_0012271))
KLF1 (absence of lutheran antigen on erythrocytes; Absence of the Lutheran antigen (a type I integral membrane glycoprotein) from the surface of red blood cells. (Human Phenotype Ontology, HP_0010971))
NOG, PTDSS1 (proximal symphalangism (hands); The term proximal symphalangism refers to a bony fusion of the middle and proximal phalanges of the digits of the hand, in other words the proximal interphalangeal joint (PIJ) is missing which can be seen either on x-rays or as an absence of the proximal interphalangeal finger creases. (Human Phenotype Ontology, HP_0006152))
CFC1, GDF1 (abnormal atrial arrangement; Abnormality of the spatial relationship of the atria to other components of the heart. (Human Phenotype Ontology, HP_0011535))
ACADS, CTNS, MCCC1 (episodic metabolic acidosis; Repeated transient episodes of metabolic acidosis, that is, of the buildup of acid or depletion of base due to accumulation of metabolic acids. (Human Phenotype Ontology, HP_0004911))
AIMP1, ANTXR2 (progressive flexion contractures; Progressively worsening joint contractures. (Human Phenotype Ontology, HP_0005876))
COL4A1 (posterior leukoencephalopathy)
SETX (diffuse axonal swelling)
INVS, PKHD1 (absence of renal corticomedullary differentiation; A lack of differentiation between renal cortex and medulla on diagnostic imaging. (Human Phenotype Ontology, HP_0005564))
ANOS1, TRH (abnormal hypothalamus physiology; An abnormal functionality of the hypothalamus. (Human Phenotype Ontology, HP_0012285))
ACVR1 (ectopic ossification in muscle tissue; Formation of abnormal bony tissue within muscle tissue. (Human Phenotype Ontology, HP_0011987))
COL3A1, RPS6KA3, SMAD3, SOX18, TNXB (genital hernia)
PYCR1, TGFBR1, TGFBR2 (dermal translucency; An abnormally increased ability of the skin to permit light to pass through (translucency) such that subcutaneous structures such as veins display an increased degree of visibility. (Human Phenotype Ontology, HP_0010648))
GPI (pigment gallstones; Gallstones composed primarily of bilirubin and calcium salts (calcium bilirubinate) with a low cholesterol concentration. (Human Phenotype Ontology, HP_0011981))
ERCC2, ERCC3, ERCC4, GTF2H5 (lack of subcutaneous fatty tissue)
CBS, KCNT1 (personality disorder; A disease of mental health that involve long-term patterns of thoughts and behaviors that cause serious problems with relationships and work. (Human Disease Ontology, DOID_1510))
PDE11A, PRKAR1A (pigmented micronodular adrenocortical disease)
NF2 (bilateral vestibular schwannoma; A bilateral vestibular Schwannoma (acoustic neurinoma). (Human Phenotype Ontology, HP_0009589))
NGF (acral ulceration and osteomyelitis leading to autoamputation of the digits (feet))
HYLS1 (severe hydrocephalus)

Collection: HPO Gene-Disease Associations
